Organism: Mus musculus
Source: singleCellBase
Tissue: Embryos

Markers, PMID 30787436 (5):
- Gsc (goosecoid homeobox)
- Lhx1 (LIM homeobox protein 1)
- Pax7 (paired box 7)
- Miixl1
- Otx2 (orthodenticle homeobox 2)

Cell type: Anterior primitive streak cells, Embryos
Papers: A single-cell molecular map of Mouse gastrulation and early organogenesis
